# FYN

Organism: Homo sapiens
Source: miEAA, NPInter mature

microRNAs (25):
hsa-miR-1302 hsa-miR-186-3p hsa-miR-20a-3p hsa-miR-2110 hsa-miR-302c-3p hsa-miR-3142 hsa-miR-3144-3p hsa-miR-3150a-3p hsa-miR-3176 hsa-miR-3191-3p hsa-miR-377-3p hsa-miR-410-3p hsa-miR-4251 hsa-miR-4298 hsa-miR-4303 hsa-miR-4324 hsa-miR-4329 hsa-miR-513b-5p hsa-miR-520g-3p hsa-miR-520h hsa-miR-539-5p hsa-miR-586 hsa-miR-624-3p hsa-miR-875-3p hsa-miR-93-3p
